Gene set: clec4m
Species: Homo sapiens
Database: Harmonizome dataset GeneRIF Biological Term Annotations
Description: C-type lectin domain family 4, member M. This gene encodes a transmembrane receptor and is often referred to as L-SIGN because of its expression in the endothelial cells of the lymph nodes and liver. The encoded protein is involved in the innate immune system and recognizes numerous evolutionarily divergent pathogens ranging from parasites to viruses, with a large impact on public health. The protein is organized into three distinct domains: an N-terminal transmembrane domain, a tandem-repeat neck domain and C-type lectin carbohydrate recognition domain. The extracellular region consisting of the C-type lectin and neck domains has a dual function as a pathogen recognition receptor and a cell adhesion receptor by binding carbohydrate ligands on the surface of microbes and endogenous cells. The neck region is important for homo-oligomerization which allows the receptor to bind multivalent ligands with high avidity. Variations in the number of 23 amino acid repeats in the neck domain of this protein are common and have a significant impact on ligand binding ability. This gene is closely related in terms of both sequence and function to a neighboring gene (GeneID 30835; often referred to as DC-SIGN or CD209). DC-SIGN and L-SIGN differ in their ligand-binding properties and distribution. Alternative splicing results in multiple variants.[provided by RefSeq, Feb 2009] (NCBI Entrez Gene Database, 10332)
Set type: biological term
Association: gene-biological term associations from literature-supported statements describing functions of genes
Measurement: association by literature curation

Genes (2):
CD81, CLEC4M
